GO term: regulation of monocyte chemotactic protein-1 production
Species: Mus musculus
Database: Gene Ontology annotations
Description: Any process that modulates the frequency, rate, or extent of production of monocyte chemotactic protein-1.
Identifier: GO:0071637
Synonyms: regulation of CCL2 production; regulation of MCP-1 production
Parent terms: is a regulation of chemokine production
Regulates: regulates monocyte chemotactic protein-1 production
Child terms with annotated genes: negative regulation of monocyte chemotactic protein-1 production (9); positive regulation of monocyte chemotactic protein-1 production (20)
Aspect: biological process
Evidence codes: IMP mutant phenotype; ISO sequence orthology

Genes annotated directly (1):
- Kcnn4 (potassium intermediate/small conductance calcium-activated channel, subfamily N, member 4): involved in, ISO

Shown not to apply (1):
- Tnfsf18 (tumor necrosis factor (ligand) superfamily, member 18): involved in, IMP PMID:24107315

Further genes annotated to more specific terms (29):
- Adipoq (adiponectin, C1Q and collagen domain containing)
- Ager (advanced glycosylation end product-specific receptor)
- Apod (apolipoprotein D)
- C1qtnf3 (C1q and tumor necrosis factor related protein 3)
- Camp (cathelicidin antimicrobial peptide)
- Cd24a (CD24a antigen)
- Cd84 (CD84 antigen)
- Clec7a (C-type lectin domain family 7, member a)
- Erbin (Erbb2 interacting protein)
- Gstp1 (glutathione S-transferase, pi 1)
- Gstp2 (glutathione S-transferase, pi 2)
- Gstp3 (glutathione S-transferase pi 3)
- Hmgb1 (high mobility group box 1)
- Il1b (interleukin 1 beta)
- Mcoln2 (mucolipin 2)
- Nod2 (nucleotide-binding oligomerization domain containing 2)
- Nr1h4 (nuclear receptor subfamily 1, group H, member 4)
- Oas1a (2'-5' oligoadenylate synthetase 1A)
- Oas1c (2'-5' oligoadenylate synthetase 1C)
- Oas1d (2'-5' oligoadenylate synthetase 1D)
- Oas1e (2'-5' oligoadenylate synthetase 1E)
- Oas1f (2'-5' oligoadenylate synthetase 1F)
- Oas1h (2'-5' oligoadenylate synthetase 1H)
- Oas3 (2'-5' oligoadenylate synthetase 3)
- Selenok (selenoprotein K)
- Socs5 (suppressor of cytokine signaling 5)
- Syk (spleen tyrosine kinase)
- Trpv4 (transient receptor potential cation channel, subfamily V, member 4)
- Twist1 (twist basic helix-loop-helix transcription factor 1)
